negative regulation of cell growth
Escherichia coli K-12, Gene Ontology annotations

Any process that stops, prevents, or reduces the frequency, rate, extent or direction of cell growth.

Identifier: GO:0030308
Synonyms: down regulation of cell growth; down-regulation of cell growth; downregulation of cell growth
Parent terms: is a regulation of cell growth; is a negative regulation of growth; is a negative regulation of cellular process
Regulates: negatively regulates cell growth
Aspect: biological process
Evidence codes: IMP mutant phenotype

Genes annotated directly (7):
- chpB (endoribonuclease toxin ChpB): acts upstream of or within, IMP PMID:8226627
- mazF (endoribonuclease toxin MazF): involved in, IMP PMID:8650219
- ssnA (putative aminohydrolase SsnA): involved in, IMP PMID:10074077
- ybjN (protein YbjN): involved in, IMP PMID:21980417
- yhaV (ribosome-dependent mRNA interferase toxin YhaV): acts upstream of or within, IMP PMID:17706670
- ykfI (toxin of the YkfI-YafW toxin-antitoxin system): acts upstream of or within, IMP PMID:14594833
- yodE (toxic protein YodE): acts upstream of or within, IMP PMID:32813020
